ventral histoblast nest abdominal 4
Drosophila melanogaster, FlyBase phenotype annotations (phenotypic class, or the anatomical structure affected)

Bilaterally-paired histoblast nest found in the epidermis of abdominal segment 4. This nest is found in a ventral position and contains approximately 15 cells.

Identifier: FBbt:00001822
Parent terms: is a ventral histoblast nest abdominal; part of larval abdominal segment 4

Genes whose perturbation gives this phenotype (1):
- Egfr (Epidermal growth factor receptor): Egfr<f7> PMID:28306127; Egfr<top-CA> PMID:28306127
